Organism: Rattus norvegicus
Source: Rat Genome Database disease ontology annotations
Evidence codes: ISO sequence orthology

Genes annotated directly (1):
- Msn (moesin): ISO from OMIM; ISO from ClinVar PMID:25741868

Disease: immunodeficiency 50
A combined immunodeficiency characterized by profound lymphopenia, hypogammaglobulinemia, poor immune response to vaccine antigens, fluctuating neutropenia and onset in early childhood of recurrent bacterial or varicella zoster virus infections that has material basis in hemizygous mutation in MSN on chromosome Xq12.
Identifier: DOID:0112001
Synonyms: CID due to moesin deficiency; combined immunodeficiency due to Moesin deficiency; IMD50; immunodeficiency 50, X-linked recessive; MSN-related combined immunodeficiency; MSN-related condition
Parent terms: is a X-linked recessive disease; is a combined immunodeficiency
